Gene set: PMC9640600-42003 2022 4169 MOESM10 ESM.xlsx-SMC Co-Cul W BMPR2 Mut Normox-SYMBOL BMPR2
Species: Homo sapiens
Database: Enrichr library Rummagene kinases
Study: PMC9640600
Set type: gene sets mined from supplementary tables of open-access papers
Resource: https://rummagene.com/

Genes (906):
LZTFL1 PCDHGB2 TIGAR ADAM12 RANBP2 PHKA2 RFC1 C2CD5 CRY1 PTCD3 RAPGEF2 ZRANB3 DHRS3 ZNF710 PNPLA6 DAW1 GOLGA1 UBR4 MCM6 ALDH9A1 SH3PXD2A SSU72 MCOLN1 IFITM3 SMAD4
DDOST IRF7 TGIF2 OBSL1 RAB33A GALNT4 GPX4 FERMT1 SCAP METTL2B TTK EIF2B4 METTL23 ERI2 SMC5 FAM174C NAA40 KRABD3 RABL6 INCENP TRPM7 MRAS ADAM15 AKR1B1 CA5B
MAP1LC3A DAPK3 AMOTL1 FGD6 SPSB3 CRIPT ACTR3 LIMCH1 WDR83 PNPLA2 VPS26A RPL13 NLGN4Y SHISA5 WRAP73 MLEC LY6E MTR KLHL20 TMEM158 SPATA2 TMEM240 CRAT FAM50A PPP1R12C
HYOU1 MPST FZD6 ATP7B TRAPPC5 CHCHD5 ANKEF1 LAMA2 LIMK2 WDR3 MEI1 CABLES2 GSTO1 RNF185 PRIM2 G2E3 ARHGEF7 THOC5 KIFC1 DOCK10 CYB5B ZNF507 EEF2 GABRG2 CUL9
ZNF469 TMEM109 SLC39A10 NOL3 ICOSLG PAIP1 KLHDC8B LTBP2 DYNC2H1 PIGX BDKRB2 FANCD2 EPM2AIP1 CERS1 FBXL2 CKB SLX9 METTL25B CRIM1 SRGAP1 UNG CLCN4 ERC1 ASXL1 VIRMA
WBP11 AGPAT2 POLR2M IFIT3 FOXM1 PHAX NEU3 SQOR NFAT5 SDHAF1 NME2P1 KIF18A FLVCR2 WNK1 TSTD2 NPDC1 TOM1L2 PPP1R15B LIN37 SLC4A2 TAF1D CAPZA2 CRYZL1 COG4 PLA2G4C
ITPR3 UBE2N MT3 NTM ADCY7 TUBGCP2 GPHRA PROSER1 ARPP19 PTDSS2 EIF2S1 STC2 MMP17 SMARCA4 EMILIN2 CHKB NLGN4X ATPSCKMT VANGL1 PSMD4 SOX4 SELENOM ARHGAP29 RMI1 ZCRB1
KCNJ2 STX7 ECT2 AFTPH RNF135 PMEPA1 SEC23IP NCAPD2 DOCK6 EIF2AK1 SMAGP ZNF582 MBNL2 PCDHGA5 MCM2 FGFR1OP2 LIN52 ZRSR2P1 PLEKHH3 ZNF358 MFSD12 SRRM1 TCF25 AURKB SLC35A4
SGSH ZNF771 SPICE1 ZDHHC24 MYBL1 CLPX RUNX1T1 COLGALT2 SLC25A26 EPHA5 KIF14 PFKM DEPP1 SH3PXD2B RAC1 RAD51AP1 CLPP ASPM IFNE APBA1 UCP2 FOXO3 SON DAB2IP SIN3A
FAM120B DYRK1A SPCS3 DUSP19 IRS1 SYNJ2BP F2RL1 DGCR6 IQCE ANKRD50 RSBN1L INO80D PPP1R12A FAM3A SPIN4 LRTOMT CD274 PSMD10 ERCC2 ANKRD46 TMEM160 SDHA STUB1 RGL1 GPRIN1
ARHGEF11 GTF2IRD2 IMP3 PCLAF PHF3 WDR13 GPHRB DNAJB4 CCS FOXRED2 SF1 ZBTB48 PTPN13 ENAH KANK1 ABTB1 PPP1R35 USB1 MARCHF9 STX2 SLF2 PLEKHN1 NCAPD3 GALNT6 NKAPD1
LRPPRC TRAFD1 CAMK2N2 DOP1A MPHOSPH8 PIK3C2A CCDC25 ZNF841 LAMA1 PGGT1B CEP126 RTN2 RNPEPL1 NPRL2 ORAI1 HMG20A DLGAP5 NSD2 BAZ1A ZNF821 SRD5A3 ISG15 ULK4 AKAP13 NKAP
DNM1 ALKBH7 POLRMT UTRN PRKCA MAPK8IP1 ACAD10 EVA1B KIF4B NDUFA13 TPM3 CELF1 IL17RC SRF CSTF2 MX1 CRYBG1 KIF4A PARD3 GTF2IRD2B SMIM26 EXOSC4 TNFSF13B UPF3A EIF3L
FSIP2 NXPE3 KIF24 UBXN1 CASP8AP2 SKIC3 MPHOSPH9 FKBP2 MORF4L1 PRKAR2A PIP4K2A NADK2 MYO5A ATP8B2 SLC4A7 CASP2 RNF31 DRAXIN ENOX2 TUSC1 RNF144A ALG13 SEC22A AP2S1 CALHM6
SIX4 ARSB RPL13A STN1 UBE3A CWC27 SART1 CCDC71L NPR2 EHHADH HEMK2 CPSF1 DEPDC1 TNK2 FBLN1 NKAPL PCSK1N YPEL3 TRIM33 PCID2 BBS7 KLF6 SSR3 AMOTL2 TRADD
DIXDC1 RBMS3 RMC1 SCLT1 HAGH TRUB1 DARS1 DNAJC7 SLC35D4 SHQ1 PROB1 ECE1 FKBPL CCNA2 JAK2 GTF2IRD1 SGMS2 GAS7 UQCC3 PPIP5K1 MTCL2 CCDC107 CCNY GIN1 TACC3
ACVR2B ATP6V1H LAMTOR4 FRMD4A API5 LUC7L3 CFH ZDHHC1 SDCCAG8 AP4E1 EGLN2 CENPC KDM5C RFXANK SNX2 HACD2 MYOF BORCS6 CWC22 EIF3C DYNC1LI2 ANKRD26 CTU1 ATIC RBM6
ZMYND19 CDK11B MAPK11 FHOD1 MEF2A INHBA EIF4E INTS13 AFAP1 TWF2 CHMP1B EIF4G3 TMTC2 ABCF2-H2BK1 ROCK1 DLC1 OXLD1 RABL3 THOC2 KHDRBS3 LDAH ALG9 CRACD ZNF852 TLN2
ABCC5 FKBP5 RASSF9 SLC23A2 MASTL OGFOD1 CA9 SPIN1 HEG1 CHRNA9 AGK TPX2 GNG5B ACTN1 TMEM216 FMN1 ACTN4 MSRB3 PLEKHO1 HOMER1 ARHGAP21 RALA DAGLA TRAF3 CBX1
NAGA ZRSR2 DHRS4L1 VGF NECAB3 HEBP2 STK11 DKK1 CALM2 HEXB PDCD7 TBC1D2 KIF18B FAR1 RPL23A NDUFB1 IQGAP3 CCDC102A ITGA6 PLXNA3 IMPA1 GRIN2D UNC13B GLIPR1 GDF11
MCRIP1 ZNF836 HNRNPH3 MPZL3 CDK12 SPRED3 BBX ALDH16A1 ZBTB38 RAPGEF6 RNF187 CDC25A DDIAS TSTD3P ZNF775 TP53I13 EHBP1L1 ADGRG6 DSP SASH1 AGAP3 CTNND1 CCM2 TRIP13 CDC42BPB
PDPK1 PTP4A2 ACAP1 SHANK1 TSPAN12 HBS1L PKN1 METTL16 PIGG BCAS3 RFC3 ZKSCAN7 WNT7B SAT2 RPL9 POLR3B DTL HTRA3 TXNIP BARD1 EN1 STXBP2 CARD19 DAG1 TAOK1
EXTL3 DIDO1 SAP30L TFAM KDM5A MPG BCL9L METAP2 OXCT1 NOMO1 ZSCAN12 KIAA0232 FTH1 PHF14 GIT2 CLASP2 ZNF524 CYFIP2 SH3D19 CEP55 NFYA AMOT ZNF267 MTBP SCARA3
FAM20C TAF6 GLYR1 GDF6 ZC3H15 HASPIN NUDT4 ISL2 GALNT11 SRSF1 TMOD2 COL6A3 ASH1L TSSC4 MORF4L2 WIPF1 PAICS RASSF7 ZWILCH RBM25 DNAJC24 FANCB SZT2 RBM27 SALL2
SHCBP1 MTMR1 PSPC1 NFKBIL1 GATAD1 GNG5 RABEP1 TREX1 RPS6KB1 CHD4 NMNAT2 TOMT NOSIP COMMD6 ZNF644 HVCN1 ATAD2B SLC25A30 ABL1 BLTP1 CTSV ZNF880 DHRS4L2 KIF26B ITSN1
TMEM39B TMEM94 METTL2A TSEN15 NDC1 TMEM106B TCERG1 KIAA1671 CTNNBL1 ZBED6 DNPEP IPO9 TRPT1 CEP85 KIAA1328 OFD1 TRAF3IP2 CAMK2D TEX9 DCLRE1A GLI3 RRAGD CCZ1 DGCR6L SEPTIN11
ZWINT MYCBP NUCKS1 NYAP1 BEST1 ALKBH3 ZBTB18 RPA1 KMT2E RSPRY1 AKAP6 ARID4A RAB2B JUND BSCL2 MAPRE2 H2AJ ZFYVE26 SAFB2 NPEPL1 MATCAP1 INAFM1 SIRAL1 MX2 VEGFB
SNIP1 FBXL8 ALPK2 NFIX THSD4 CMPK2 CHD2 ST6GALNAC4 NUDT15 NOMO3 AXIN2 MGA TST INIP SYMPK HEXD CDK11A BCLAF1 FAM111A TRA2B STX17 DHX58 MRPL23 GLI2 HOMER3
SGF29 DHRS13 DNLZ RAB13 DYNC2I1 DCP2 CAMK2N1 DHDDS RRP8 EIF3G ABI3BP CCDC186 ALDH1B1 ADIPOR2 SNED1 ZNF593 KLF13 ZNF407 DDX46 NUP188 SHISA9 IGF2BP3 SLC27A4 NUP205 EIF3CL
HNRNPL ICA1L NASP CCDC112 BBC3 MTDH COPZ1 RBFOX2 NOMO2 HELZ2 SEMA4F ACLY ZFTRAF1 DHRS4 SPATS2 ZSCAN20 MED23 RAB23 BIN1 DACT3 NFATC4 HPCAL1 NAGS SBF1 SHTN1
TCIRG1 NOD1 COX6C NEMF FKTN DTX2 POC1B-GALNT4 LIMA1 RFWD3 KEAP1 KNL1 GDPD5 CCDC91 CTSL WDR33 CEP44 RALBP1 SEMA3C RPAIN ATXN7L3B WBP4 BST2 GALNT10 DDX51 PCDHGA3
LAMC2 ZNF652 VEPH1 ADAMTS1 ACOT13 TBXA2R ARHGAP11A RSF1 AP3S2 PKNOX2 HSP90AA4P RBM12B ADAP1 TMEM237 SHOX2 ABHD10 EEF1A2 SACK1D PDPK2P CHAC2 NME1-NME2 SAMHD1 SCRN3 ATR SIGIRR
ASAP3 NSRP1 MAD1L1 DCP1A BAZ2B CCDC15 TRIM44 ZMYM4 FKBP14 TCF12 RPL5 HP1BP3 PNN SLC35E1 ABCF2 CDH13 RRAD IFITM1 CDCA7L TMEM233 FBXW4 EXT2 ATP5F1D ERBB2 MANSC1
NMT1 RAPGEF1 GCAT DHFR ASF1B TSLIG3A TMEM198 TGS1 TAF1A SLIT2 FXYD6 CC2D1B CDCA5 ANP32B ZNF580 SEPTIN1 CENPQ REPS1 HSPA4L ERLIN2 RHOJ ENDOG PTPRE WDHD1 DHFR2
UBE2NL KIF11 JOSD2 JADE2 RBMX2 ECI1 MRPS12 TGFBR2 DPP7 EIF2S2 TYMP PIGQ G3BP1 HSP90AA1 MRPS5 ANGEL2 CCDC85B PDE6A LRP5 SEC62 STIL CCZ1B SREK1IP1 MMS19 ISG20
MPND NDUFV1 SCAND1 NHSL1 PARL TTLL7 INPP5B DLG3 VKORC1L1 TRDMT1 EIF5A2 ASPHD1 MCRIP2 MBD2 PLEKHA4 SPATA2L CSPP1 INTS8 BEND6 CPSF2 AMZ2 TMEM14A SSX2IP MIIP FXYD6P3
PBRM1 INTS4 NME2 LAMC1 TPGS1 ANKRD9
